Organism: Mus musculus
Source: Gene Ontology annotations
Aspect: molecular function
Evidence codes: IBA biological aspect of ancestor; IDA direct assay; IEA electronic annotation; ISO sequence orthology; ISS sequence or structural similarity

Genes annotated directly (1):
- Glp1r: enables, IDA (part of adenylate cyclase-activating G protein-coupled receptor signaling pathway; occurs in plasma membrane) PMID:25830090; ISS; IBA; ISO; 1 more

GO term: glucagon-like peptide 1 receptor activity
Combining with glucagon-like peptide 1 and transmitting the signal across the membrane by activating an associated G-protein.
Identifier: GO:0044508
Parent terms: is a G protein-coupled peptide receptor activity
